Organism: Mus musculus
Source: Enrichr library Azimuth 2023
Set type: marker genes of a cell type
Resource: https://azimuth.hubmapconsortium.org/

Genes (9):
Ccnd3, Elmo1, Hexb, Mef2a, Pag1, Srgap2, Tanc2, Tgfbr1, Zfhx3

Gene set: Mouse Motor Cortex-cross-species Cluster-Microglia / Perivascular Macrophage
